mesothoracic bristle
Drosophila melanogaster, FlyBase phenotype annotations (phenotypic class, or the anatomical structure affected)

Any chaeta found in the mesothoracic segment of the adult.

Identifier: FBbt:00004298
Synonyms: mesothoracic chaeta
Parent terms: is a adult mesothoracic sensillum; is a chaeta
Child terms with annotated genes: sternopleural bristle (24); wing margin bristle (95); mesothoracic leg taste bristle (1); mesothoracic leg mechanosensory bristle (21); bristle of mesothoracic tergum (180)

Genes whose perturbation gives this phenotype (28):
- vg (vestigial): vg<unspecified>; vg<W>
- Src42A (Src oncogene at 42A): Src42A<Jp45> PMID:10634792
- y (yellow): y<vs4> PMID:9738883; y<vs6> PMID:9738883; y<vs1> PMID:9738883; 13 more
- tup (tailup): tup<ex4> (somatic clone) PMID:20580820
- Ctr1A (Copper transporter 1A): Ctr1A<25> PMID:17573340
- Fkbp14 (FK506-binding protein 14): Fkbp14<EP2019> (pharate adult stage) PMID:23318643; Fkbp14<D58> (pharate adult stage) PMID:23318643
- br (broad): br<BRcore.TNT.Q1.Z1.hs> (heat sensitive) PMID:11959833
- brc (brachymacrochaetae): brc<1>
- IKKepsilon (I-kappaB kinase epsilon): IKKε<1> PMID:26092846
- CycC (Cyclin C): CycC<Y5> (somatic clone) PMID:17290221
- skd (skuld): skd<T606> (somatic clone) PMID:17290221
- gbb (glass bottom boat): gbb<1> PMID:9636086; gbb<4> PMID:9636086
- C15 (C15): C15<cll-dl92> PMID:15733670
- HSPC300 (Haematopoietic stem/progenitor cell protein 300): HSPC300<Δ54.3> PMID:17894861
- Cdk8 (Cyclin-dependent kinase 8): Cdk8<K185> (somatic clone) PMID:17290221; Cdk8<K185> (somatic clone - Minute background) PMID:17290221
- Tsc1 (Tsc1): Tsc1<W243X> (adult stage, somatic clone) PMID:20038815; Tsc1<R453X> (adult stage, somatic clone) PMID:20038815; Tsc1<Q87X> (adult stage, somatic clone) PMID:20038815; 3 more
- Hsp83 (Heat shock protein 83): Hsp83<P582> (increased number) PMID:17183707; Hsp83<9J1> (increased number) PMID:17183707
- pic (piccolo): pic<1>
- Ostgamma (Oligosaccharide transferase gamma subunit): Ostγ<Δ239> (ectopic, somatic clone) PMID:29959918
- kto (kohtalo): kto<T241> (somatic clone - Minute background) PMID:17290221; kto<T241> (somatic clone) PMID:17290221
- Vang (Van Gogh): Vang<stbm-6> PMID:9463361
- sbr (small bristles): sbr<19>; sbr<18>
- jvl (javelin-like): jvl<1> PMID:26092846
- betaTub60D (beta-Tubulin at 60D): βTub60D<Pin-1>; βTub60D<Pin-Yt>; βTub60D<Pin-2> (heat sensitive); 1 more
- AsnRS (Asparaginyl-tRNA synthetase): AsnRS<2> PMID:8683095; AsnRS<ts2> PMID:8683095; AsnRS<16> PMID:8683095
- chn (charlatan): chn<ECJ1>
- spn-F (spn-F): spn-F<1> PMID:26092846
- WASp (WASp): WASp<unspecified> PMID:11149916; WASp<unspecified> (supernumerary) PMID:11149916

Further genes annotated to more specific terms (251):
mam, Bx, Arpc1, put, ed, uex, grdf, amos, rk, RpS13, Arf6, lqf, meru, U, Erect, jagn, hth, ac, Antp, lgs, Fas2, grh, ber, Pten, crc,
usdy, chic, wdn, aux, fc, wcd, shi, jv, Dif, boca, grunt, Np, Scn, Lim1, Pri, fz, RpL12, Sam-S, Tom, Burs, Spc25, Gug, gro, muc, pan,
Rab6, saw, ultA, N, hh, pph, lqfR, MED1, Orct2, sxc, pit, qm, Uba1, msc, Notum, sona, Appl, Axn, RpL14, CtBP, Debcl, Ipk2, ci, Sulf1, slmb,
O-fut1, osa, Dronc, H, RpLP0-like, emc, nub, Hrb27C, dft, Cma, l(2)gl, Art3, pyd, Pkn, btv, Wnk, lawc, neur, sgg, Nct, ph-d, kn, Poxn, ppo, dve,
dhm, Vha100-4, ttv, Arp3, M(3)99E, bk, flw, dlp, ct, jumu, Chi, Ppcs, unk, Zw10, CG32137, sgl, TER94, Vha44, ups, RpS3, dsh, stan, hfp, wl, hry,
frc, sna, sd, RpS23, dachs, C62, mir-9a, Dscam1, r, cp, tsh, sfl, capt, fu, TBPH, sloth2, Mat89Ba, Dll, rss, Nop56, M(2)58F, Bre1, lncRNA:SMRG, RpS20, cu,
wds, mir-bft, NAT1, ppan, Ype, Rbf, cype, Ssdp, bsc, Sirt1, Dark, M(3)96CF, Galphao, Orc4, Vno, wg, pad, Two-b, arr, pnr, Psn, tyw, klu, Brd, sina,
Wnt6, stg, ra, ush, SpdS, MED19, Khc, Gp150, E(spl)mbeta-HLH, S, tant, ap, vri, fout, spen, sca, Cyt-c-d, en, Dcr-1, fy, Sy, shf, sloth1, eEF1gamma, Su(ss),
RpS24, al, PDZ-GEF, dally, fz2, Hcf, Smr, Ras64B, pygo, telegraph, RpL32, Abd-B, noc, tou, Dph5, Trf2, sv, borr, upt, Delta, wls, feo, Scr, dgo, E(f),
peg, sc, sm, Ubx, Oce, scal, gig, mirr, ken, sotv, ovo, E(spl)m8-HLH, crooked-setae, dpp, ab, Irk2, Pc, lilli, jing, Rel, ptc, ss, l(1)63, ash2, Iswi,
chif
